# Generalized osteosclerosis

Organism: Homo sapiens
Source: DisGeNET, all sources
Class: Finding

Score 0.1 to 0.3 (8):
- CLCN7 (Cl-/H+ antiporter 7)
- DHCR24 (24-dehydrocholesterol reductase)
- LRP5 (LDL receptor related protein 5)
- PTH1R (parathyroid hormone 1 receptor)
- PLEKHM1 (pleckstrin homology and RUN domain containing M1)
- TCIRG1 (T cell immune regulator 1, ATPase H+ transporting V0 subunit a3)
- LEMD3 (LEM domain containing 3)
- SOST (sclerostin)

UMLS: C1843331
